Gene set: TAL1 26923725 Chip-Seq HEMANGIOBLAST Mouse
Species: Mus musculus
Database: Enrichr library ChEA 2022
Study: PMID:26923725
Set type: target genes near binding peaks of a transcription factor in ChIP experiments
Resource: https://maayanlab.cloud/chea3/

Genes (1070):
Ankrd40 Gem Crb2 Lrtm1 Mgat3 Pxt1 Igf2bp1 Ndfip2 Poll Gulp1 Skap1 Ndst2 Alkbh5 Capn7 Myo3a Pigo Vti1b Habp2 Lifr Flrt2 Lrrc1 Eif3a Col4a1 Cttnbp2nl Eea1
Ikzf2 Flrt3 Tmsb10 Exoc6b Shroom3 Vwc2l Tdrd3 Cyp26a1 Nudt4 Cntnap2 B4galt5 Pdp1 Ubxn8 Tspan9 Hs6st3 Apba2 Cdc42bpb R3hcc1 Akap6 Micall2 Slc22a3 Kctd12 Kif11 Gsr Sv2c
Trim3 Pdzrn4 Fhit Tubb2b Ercc4 Gpr39 Fam171a1 Sec14l2 Cnnm2 Zswim6 Tiam1 Pdcd2l Tom1 Hk2 Gpr156 Tnrc6b Runx2 Glul Shisa9 Atp6v1c1 Ndufs7 Ano4 Taf4b Hgsnat Ankrd1
Dad1 Psmd1 Man2c1 Clic4 Tie1 Zc3h12a Slc6a6 Fam180a Rpia Cd47 Prlh Foxred1 Mbtps1 Gcnt1 Nab1 Tcf7l1 Tmem53 Asap1 Piwil1 Gadd45a Myh3 Pmp22 Cd2 Ndst3 Odc1
Bcl6 Exoc2 Rufy1 Dpyd Ipo11 Cd5 Hspbp1 Tbc1d21 Fbxw10 Ttc8 Mid1ip1 Il1rl2 Ldb2 Tbc1d5 Cd180 Tspan18 Arhgap18 Mycbp2 Ypel5 Prdm16 Hhat A1bg Tram2 Engase Nudt1
Cnksr3 Ccdc59 Fgf20 Fth1 Dlg1 Incenp Gns Mapk10 Alox5 Cdon Afap1l2 Wwox Myot Dcaf12l2 Fstl1 Igsf11 Arhgap31 Glrx3 Mafb Nrxn3 Nos1ap Ropn1l Bcl11a Golga4 Ifng
Fbrsl1 Dpp10 Socs1 Kremen1 Spon1 Atp1a4 Kif26b Nat10 Pdlim3 G2e3 Tmem135 Snx11 Cachd1 Aph1b Oas3 Ngly1 Dlat Negr1 Emilin3 Hhex Nme5 Spink7 Cd44 Mfhas1 Fgd3
Ablim2 Dppa4 Fnbp4 Chrm2 Aipl1 Get4 Kcnk1 Mrps31 Elmo1 Bcl2l14 Rbm19 Gucy2c Ctnnd1 Sall3 Il15 Stra8 Smarca2 Naa15 Rfx8 Cdh8 Lck Spg7 Ddit4 Rai1 Pkdcc
Lemd1 Tsc22d1 Adra2a Peli2 Ptprt Rfx3 Larp1 Sall1 Jarid2 Thsd7b Eef1g Glra1 Foxi1 Usp29 Fam181b Tmem63c Pygo1 Zfpm1 A4galt Tnp1 Ttll7 Hps1 Man1a2 Slc14a1 Vrk1
Grk5 Nr2c2 Ebf1 Caps2 Eya1 Prkcd Ddx59 Hnrnpa3 Fbxo38 Zdhhc19 Trim24 Ano6 Kif6 Fat3 Tnfrsf21 Mipol1 Hace1 Pank4 Rftn1 Klf6 Plcg2 Tcf25 Nckap1 Il17rd Htr7
Rps13 Stoml1 Ppp1r1c Scyl1 Cdh2 Tex2 Nrn1 Phax Schip1 Smap1 Ano2 Veph1 Ptpn2 Tmem38b Arl4a Hebp2 Ppp2ca Rad21 Gnaq Rps29 Fgf13 Mnt Myo1f Egln3 Klhl25
E2f3 Ascc2 Grap2 Ncoa3 Cd300c Rtp1 Ptprd Il12b Dpm1 Pelp1 Svil Fsip1 Nfatc3 Cbln4 Gcm2 Taf1b Ltbp2 Rpl32 Slc43a1 Dym Cgnl1 Arhgap36 Snapc5 Tmod1 Arl6
Rapgef2 Csrnp3 Atp6v0a1 Actbl2 Phlda1 Cdc42bpg Gata4 Col5a1 Lmod3 Irs2 Adora3 Dab2ip Actr2 F10 Cd70 Foxf2 Aldh18a1 Atp6ap1 Galnt10 Lrrc4 Csk Zbp1 Palld B3galt5 Aldh8a1
Lgi2 Kcnc2 Tnfsf15 Aarsd1 Cpeb2 Cpox Gpr12 Ralgapa2 Nampt Dysf Nsun4 Pard3b Myof Ube3c Mapre1 Pcgf5 Sestd1 Agps Grip1 Lrrc4c Lpar3 Wdr37 Dusp26 Gpr161 Tmem63a
Vti1a Nsmce1 Robo1 Frmd5 Gata6 Inhba Tal2 Zhx3 Dock7 Hunk Kif20b Esr1 Tbc1d9b Nf1 Nptn Bmp4 Usp38 Lbx1 Plk2 Isx Blk Tnrc6a Runx1 Sema4d Opcml
P2ry1 Sesn2 Ptprn2 Allc Nek10 Fbxl22 Slco2a1 Susd2 Klf12 Golt1a Kdm1a Slco4c1 Gemin8 Eri1 Cyp26c1 Plxna4 Hsd17b2 Edem3 Myc Cd83 Nrip1 Frmd4b Kit Nfib Lemd2
Ivns1abp Clptm1l Cpne4 Adam29 Elavl2 Dcc Ube2g1 Ptprf Myom2 Wsb1 Angptl2 Esyt2 Rgma Sh3tc1 Brd7 Psapl1 Msmp Eif3c Arl4c Ttll9 Sec23ip Il22ra1 Pcdh7 Rfx4 Gadd45g
Ankrd24 Gpr139 En1 Hgf Mrm1 Ppcdc Adcy8 Scyl3 Rybp Ppp2r2b Synm Asb11 Cdk5rap2 Arid1b Ets2 Tbc1d2b Gnat1 Pcdh1 Cxadr Klhl5 Dkk2 Gorab Fgf9 Slc1a3 Efhb
Dap3 Rac1 Saxo6 Rps27a Dapk1 Ush2a Ets1 Pax2 Vamp3 Vash2 Maml3 Spock3 Kdm4a Dscam Crispld2 Tmem161b Evc2 Ift56 Vgll4 Sec13 Thnsl2 Cubn Npvf Bin1 Rab3c
Tbx21 C1qtnf7 Sat2 Rragc Rps24 Tubgcp4 Zfp64 Trim71 Picalm Pgd Med10 Slc41a2 Zeb1 Sp140 Ldlrad1 Zfpm2 Slc30a5 Qsox1 Herpud2 Ttc39b Aoc3 Cd55 Gtsf1 Faf1 Numa1
Hmgn5 Rspo1 Smarce1 Prep Otoa Vcam1 Coch Xirp2 Rasl11a Phyhipl Eid1 Cryzl1 Chd2 Creb3l1 Hsbp1 Wasf1 Letm2 Prpf40a Cgrrf1 Cep70 Iqgap3 Scarb2 Gadl1 Thy1 Nt5c1b
Abca13 Tnc Syde2 Mrpl17 Oca2 Rdm1 Cul1 Kcnd3 Olfm2 Tom1l1 Aff3 Mphosph6 Galnt11 Sorbs1 Aacs Id4 Sntg2 Otp Hddc2 Papss2 Tmem215 Onecut3 Pkn2 Gimap5 Camta1
Trim26 Cpa3 Thsd4 Rtn4rl2 Tada1 Med13l Fggy Gsc Fermt2 Prtg Unc5d Macf1 Lrig2 Lmbrd2 Pcdh18 Nuak1 Mboat2 Ppib Uck1 Tbxas1 Mycn Hcn1 Slc7a8 Sorcs2 Gabrb3
Spry2 Syt6 Edn1 Fbxo46 Sel1l3 Ufm1 Sppl3 B4galnt3 Ldlrad3 Ctdp1 Ccdc158 Lrrk1 Sack1d Sulf2 Ap1s3 Pak4 Aurkc Adra1a Rabl2 Taf15 Stxbp6 Cd82 Tbx3 Sec24a Gpc6
Ric8b Nars2 Grik1 Smad2 Rpap3 Rsad2 Dis3l2 Ppm1b Syt2 Ube2e1 Klf7 Wrn Ido2 Gsx2 Tln2 Insr Pde11a Mta3 Mgat5b Hapln1 Ebag9 Notch2 Cat Spsb1 Mrps30
Arhgef19 Has2 Hs6st1 Plekha7 Peg10 Fignl1 Sack1f Klhl17 Rttn Degs2 Slc25a26 Nol7 Stk24 Cldn23 Cyp26b1 Psme4 Cnrip1 Ankrd46 Ndufb6 Aplnr Zkscan2 Dlgap1 Mtx2 Npas3 Klhl4
Rwdd3 Scgn Fras1 Arid1a Mal Ifngr2 Guca1a Cobl Mex3b Eya4 Fndc3a Eps8 Srrm1 Prdm2 Runx1t1 Actr3 Umps Capza2 Cdc50a Pdgfc Pcf11 Podxl Rbm47 Myo10 Ccnk
Nrbf2 Dnajc18 Nmd3 Heph Bank1 Usp28 Asah2 Synj2 Hes1 Kcnma1 Polr3k Tsnax Ptprr Coro2b Slc7a6os Tgfa Herc1 Cpm St3gal3 Prpf18 Rab44 Mro Fdx1 Lpin1 Lcor
Irx1 Jag1 Foxi2 Map3k7 Ptprm Tbc1d7 Blm Scin Lsamp Clec7a Frmd4a Pdcd6ip Hbs1l Prkacb Ift52 Rnf24 Gpr26 Gpt Rheb Abra C2 Arhgap12 Gtf3a Slc2a10 Tial1
Mctp2 Dnajb12 Rapgef1 Pbx1 Frmpd1 Pou1f1 Tmem65 Cdc42bpa Rxra Snai1 Arhgap30 Smarca5 Lamc2 Ankrd45 Klf4 Prkg1 Tesc Ifit3 Ggt5 Foxj2 Ppic Gjb5 Cacna1d Def8 Syt5
Fryl Tmem203 Grin3a Atxn1 Syt7 Dnajc12 Triml1 Dnajb8 Thrap3 Kbtbd12 Rgs6 Adam23 Smo Tlk1 Cdkl3 Mmd2 Snca Tmem114 Lima1 Nrxn2 Dmrta1 C4b Unc5a Ptpn20 Cd300lb
Dhcr24 Cox7a2l Ppih Il6st Hic2 Vav3 Brdt Mst1 Eif2b3 Nup35 Tmem132d Dynlrb2 Mab21l1 Tbx5 Lonp1 Sdk1 Spcs2 Dok5 Slc1a4 Cd109 Dlg2 Ccdc28a Bclaf1 Baalc Armc6
Hcn4 Klhl22 Zdhhc13 Nefm Smc2 Aagab Nup54 Plce1 Pcp4 Egr2 Bmp2 Grem2 Lefty2 Zeb2 Socs6 Rps6ka1 Cd79a Efnb2 Trim29 Ssr1 Nsmaf Gpc5 Opa1 Tmeff2 Zfp36l1
Nsg1 Casz1 Spata19 Rnf150 Tgfb2 Safb2 Ttc29 Nrg1 Slc5a7 Prox2 Kcnj6 Wipf3 Matn1 Lipc Zfyve9 Irs1 Mtss1 Sh3pxd2a Myo3b Mipep Ccdc90b Dgcr2 Prox1 Slc2a9 Dram1
Klhdc7a Tbc1d22a Clec3b Bysl Socs7 Smad7 Rrp8 Nceh1 Ntm Il5 Ccdc30 Acbd6 Tppp Tmem50a Tmem232 Dpysl3 Fbxl17 Il10rb Nps Gpatch8 Jazf1 Alg10 Il10 Wscd1 Sox4
Cacna1i Cdc14a Slc24a4 Arhgef10l Abca1 Chpf Ung Ndrg1 Rab3ip Rgl1 Tmem131 Ryr3 Erc2 Dzip1 Ctbs Nr3c1 Tmed1 Arl13b Cd9 Usp32 Psd3 Arrdc4 Rbms1 Agpat4 Casq2
Golm1 Cdkn3 Adap1 Csnk1a1 Irx5 Slc4a3 Spire2 Pitpnm2 Atp9b Fam13c Tulp4 Epha4 Grm5 Fhod3 Fgfr2 Srprb Cib4 Fmn2 Ift70b Ypel2 Eepd1 Mrps22 Nr2f2 Stt3b Gnb4
Arrdc3 Hoxa6 Ephb1 Rpl38 Cggbp1 Add2 Fry Lgals9 Cited1 Sh2d4b Gphb5 Pde8b Marcks Cntnap4 Hey1 Slc26a3 Magi1 Fstl4 Wdr48 Ywhaz Ibtk Erp27 Sh3gl3 Cdh20 Aptx
Rapgef3 Rreb1 Usp44 Mrpl36 Itgb3 Padi2 Ark2c St8sia4 Spata6 Lpp Insm1 Gpr160 St3gal5 Adcy7 Fam184a Trpc7 Slc22a23 Anp32a Gfral Ccbe1 Fam161a Rfc1 Bcas1 Rif1 Msra
Rap1gds1 Sox6 Ptger4 Ap3m1 Arhgap4 Gata3 Dpp6 Hmgcr Pax8 Slco3a1 Laptm4a Cdc42ep4 Mlph Cntfr Rcan2 Psmb7 Bambi Gtpbp4 Hlcs Ints6 Grm2 Pde4dip Pi16 Ptprb Kcnip3
Smpd1 Mki67 Atp10b Tspyl5 Galc Fto Kcnh5 Gdpd1 Pde6h Cacna1a Heca Zfhx3 Fbxl13 Shc3 Afap1 Cdc16 Neo1 Calcrl Nphp4 Dab1 Cntn2 Cse1l Etv5 Cyp17a1 Llgl1
Arhgap26 Gk2 Btg1 Ambp Phactr1 Cryz Rnf123 Rnf32 St8sia2 Prkcb Cdc5l Snurf Mtmr2 Lbp Itpr1 Galr1 Zwint Ttll11 Tom1l2 Sgk1 Myl10 Chchd7 Greb1l Gc Sh3bp4
Atp8a2 Csnk2a1 Tktl2 Glce Ppp2cb Fzd2 Rev1 Gfra2 Ly86 St3gal6 Fam124b Wdr76 St3gal1 Actr1a Snx10 Rnf217 Arl8b Mbp Prg2 Kcnj15
